# Stereotypic Movement Disorder

Organism: Homo sapiens
Source: Enrichr library DisGeNET
Set type: genes associated with a disease
Resource: https://www.disgenet.org

Genes (91):
ADNP, ASPNAT, ATM, BCR, BIRC3, C9orf72, CDKL5, CERT1, CHAMP1, CHMP2B, CIZ1, CPLX1, CREBBP, CRH, CTBP1, DEAF1, DNM1, DRD3, EBF3, EHMT1, EP300, FGFRL1, FLCN, FLII, FOXG1,
FOXP1, GABRD, GAD1, GFAP, GRIN1, GRN, HMOX1, IGH, IGHD, IGHV1-69, IGHV3-69-1, IGHV3OR16-7, IGHV4-34, IQSEC2, KCNAB2, KPTN, LETM1, LMO3, LOC102723407, MAPT, MBD5, MECP2, MEF2C, MGAT2, NAA10,
NACC1, NDP, NEXMIF, NLGN4X, NOD2, NOTCH1, NPC2, NSD2, NTRK2, OCRL, PRDM16, PRODH, PRTFDC1, PSEN1, RAI1, RELN, RERE, RPS15, SF3B1, SKI, SLC3A2, SLC6A3, SLC6A4, SLC6A8, SLC9A6,
SNCA, SNRPN, SQSTM1, SYNGAP1, TAAR1, TARDBP, TCF4, TH, TKT, TMEM106B, TP53, TREM2, TRH, TTI2, VCP, XPO1
